Gene set: microtubule nucleation (GO:0007020)
Species: Drosophila melanogaster
Database: FlyEnrichr library GO Biological Process GeneRIF
Set type: genes linked to the term through PubMed papers that mention both

Genes (10):
capu wac par-1 polo Plp cnn asp Cep135 mud mei-38
